Organism: Homo sapiens
Source: ChEA3 tissue library, muscle
Content: genes co-expressed with the factor in samples of this tissue

Co-expressed genes (300):
PHGDH, CSNK1E, FOXC1, MEN1, DVL2, PRR14, RNF40, RPS2, PLAC1, NLGN2, PNMA6A, HDAC1, SHISA5, MAPK8IP2, SESN2, TRIM11, HMGN1, RP11-746P2.3, ARF1, SLC16A13, CDC7, RPL18, FOXRED2, GDI1, CBS,
SLC25A35, NT5C3B, CBY2, BARHL2, HMG20B, FOXG1, ZIC5, CBX6, SMARCD1, RPL7A, HNRNPUL1, RECQL4, PTBP1, HOXD10, YARS1, CDT1, RCC2, MESP2, ZIC2, FANCA, RBM11, TP53, DLX4, ANKS6, CRYGD,
SF3B2, KHSRP, NKX2-8, HCN3, DGCR2, PDX1, LIG1, SLC25A1, PRKCSH, CCDC74B, SCAMP4, RAC3, RADX, GRK6, BEX5, RPL4, IP6K1, RPL8, NHSL3, EXO1, H2BW1, PCED1A, FGF17, CARMIL3, SIGMAR1,
FGD1, SEPTIN3, UNC119B, RP6-24A23.6, UPF3B, ZIC3, HOXD13, MNX1, PGRMC1, SPDYC, ASNS, EEF2, AK8, NADK, TROAP, PIK3R2, SFTA3, KCNB2, SEPTIN8, RP5-862P8.2, RNF26, CDK2, HMX1, GLA, PKMYT1,
IRS4, FANCI, LLGL1, SLC1A5, APH1A, HMGN2, YTHDF2, CHTF18, ETNK2, GSTM3P1, RUSC1, CKMT1B, PCGF2, SMARCB1, PUSL1, MIEF1, TPGS2, NUP62CL, ASF1B, LBR, CDC25A, HNRNPA1, OGFR, HOXB5, UBE2I,
KHDRBS1, RP11-345F18.1, SAMD4B, NKX2-1, DEAF1, TICRR, HNRNPA0, RMI2, FANCG, EEF1G, PEF1, RUSF1, RBM15B, KLHL17, P2RX2, ACAD11, MOV10, RPS4X, MAPK7, SMPD4, RPL36A, RRP1B, TCOF1, PRRC2A, PRPF19,
NRSN2, FBXL19, C1orf35, RFC5, BLM, POLD1, PRSS30P, LRCH2, RAVER1, SRSF9, NDOR1, POLDIP3, MYBL2, NSMF, KDELR1, GPRASP2, PCNA, SAMD11, TEDC2, IFT27, CDIPT, SMKR1, SPINDOC, NAGA, GFI1,
CASP2, MAP7D2, PIGQ, TBL1X, MTA1, SOX12, DDX12P, PYGO2, DMKN, MARCKSL1, DTL, MTA2, PYGL, AGBL5, RTN3, SF3A2, ASIC1, STRN4, USP1, SCML2, H1-0, SNRPB, LL0XNC01-240C2.1, MCM3, SRC,
SLAIN1, CLK2, MED29, FANCD2, PPP4C, HOXA5, POLR2A, PHF13, PRMT6, SPEF1, U2AF2, SPMIP4, GPR27, CTBP2, EME1, APEX2, UTF1, NEMP1, GPSM1, CPSF1, RNPEP, ANP32B, SEPHS2, FOXB1, NKX2-2,
RBBP7, PPP1R8, DMBX1, ISL2, ZWINT, HIRA, RHBDL3, GRINA, TIMELESS, EDARADD, GANAB, ABCG4, EIF2AK1, PERP, MST1P2, CDK5RAP3, CKMT1A, MROH6, LPCAT1, STPG3, DXO, USH1G, SALL2, RAD54L, SLC35B4,
RP11-659G9.1, PLD2, GRID2IP, INPP5E, RCCD1, TMEM115, RHBDL1, ZDHHC18, JPT2, LMTK3, RFC3, HNRNPAB, RANGAP1, RAB36, DPM2, HMGXB4, TTLL12, RP11-599J14.2, ATF4, WASF1, HOXD11, LRP11, LMF2, CTD-2021A8.2, YDJC,
CDK20, SLC25A22, SENP3, CERS2, RNASEH2A, PTPN9, SYNGR4, TOR2A, PIANP, TRABD, ADAR, NUMBL, AARS1, SCARF2, FNDC11, PTPRA, CD19, JADE3, ODAD3, NUDT10, ATXN2L, VAT1, SGSH, CDCA5, CCDC102A

Transcription factor: ZNF503 (zinc finger protein 503)
